Disease: familial episodic pain syndrome 3
Species: Rattus norvegicus
Database: Alliance of Genome Resources disease annotations
Description: A familial episodic pain syndrome characterized by early childhood onset of intense episodic pain mainly affecting the distal lower extremities, but sometimes also the upper extremities, with pain cycles lasting several days and exacerbated by fatigue that has material basis in heterozygous mutation in the SCN11A gene on chromosome 3p22.
Identifier: DOID:0111731
Synonyms: FAMILIAL EPISODIC PAIN SYNDROME WITH PREDOMINANTLY LOWER LIMB INVOLVEMENT; FEPS3
Parent terms: is a autosomal dominant disease; is a familial episodic pain syndrome
Evidence codes: IEA electronic annotation

Associated genes (1):
- Scn11a (sodium voltage-gated channel alpha subunit 11): implicated via orthology, IEA based on SCN11A (Hsa), Scn11a (Mmu)
